Transcription factor: ZNF324 (zinc finger protein 324)
Species: Homo sapiens
Database: ChEA3 tissue library, liver
Content: genes co-expressed with the factor in samples of this tissue

Co-expressed genes (300):
ZNF446, DNAH1, JMJD7-PLA2G4B, LRRC3, AC093162.5, UBAP1L, AKT2, FARP2, RP11-359I18.1, RNASE13, ST3GAL1, SH3BP2, ESPNP, CDH23, STAG3L1, RP4-682C21.2, ZNF784, RBL2, PSD4, MAU2, TRIM66, RPL5P30, ZNF788P, CYTH1, PNPLA7,
STAG3L5P, CEP164, STX1B, UPF1, MTCYBP21, SLC12A7, ZER1, TPCN1, IDO2, ABTB2, SARDH, PRKD2, TPCN2, TSC2, AZGP1P2, HLA-B, ZKSCAN1, PLEKHG3, ANKRD24, SLFNL1, LRP5L, MUC20P1, TSPOAP1, TNFRSF18, SS18L1,
TMEM198B, CBS, DBH, ABCA2, TSNARE1, SLC2A12, SLC6A16, MUC4, ADAM8, TRPV1, ZFP1, GPR17, RANBP10, DGKD, AZGP1P1, EEIG1, VMAC, DCAF11, LPAL2, TRPV3, METTL21A, POLE, SCNN1D, IRS1, CCDC17,
OXER1, LFNG, REPIN1, RP11-22B23.1, ENGASE, EHMT1, LTB4R2, UNKL, ACSF2, MTND5P1, PGPEP1, KLK14, CREBBP, ABHD15, HLA-A, DEPDC5, FAN1, MTMR4, EP400P1, CTD-2299I21.1, TMC6, RAPH1, TRAPPC10, ZNF783, MUC20,
IGFL1, FAM47E, ZP3, SPRR1A, DNHD1, KRTAP9-3, C6orf15, PIK3R1, ACOX2, SLC6A1, SCGB1D1, MT4, PADI6, KRTAP9-8, MUCL3, DVL1, TMPRSS13, ZNF512B, CAPN5, ZBED10P, MUM1, C15orf62, PAX7, SOWAHB, RBM33,
IGHMBP2, WDR97, LRRC15, UROC1, GOLGA6A, MZF1, SECTM1, RP11-188C12.2, KLK12, SLC23A2, SPNS2, IQSEC1, NECAB2, NGB, GLYCTK, RP4-800G7.2, ST14, CELA3A, UTS2B, AMIGO3, RP4-816N1.8, AGO4, MROH6, RETREG3, KRTAP4-3,
HLA-C, GDF7, ADAMTS13, TEF, AL137860.1, RXRB, AMER1, GOLGA2P5, CTC-518B2.8, SFN, RP11-1023L17.2, LPA, GTF2IP20, CEP104, CACTIN, KRT17P8, ARHGEF4, ZNF862, PCK2, WNT9A, ATP2C2, CABP7, SNAPC4, COBL, USP19,
ZXDC, ADGRE5, NPIPB11, CYB561D1, PHLPP1, BTN3A1, SAP30L, SNED1, GRK2, PEX6, CHAD, SEC14L2, CTD-2105E13.6, ARID3C, KLK5, NLRC5, ESYT3, GCDH, LARGE2, TNNT2, KLF15, CYP1A2, PCDH1, SUN2, TTC31,
MIB2, DHX58, TNS3, SPRR4, MTND4P20, SLC27A5, NUDT13, KDM2B, DSG1, RBM14, ZNF324B, D2HGDH, PIGO, TRANK1, SEMA6C, CYP4F3, ZBTB48, ZNF592, GTF2IP13, RP11-666O2.5, SFTPA2, ABCC6, GLS2, HES5, SGPL1,
ANXA11, SDC1, RP11-235E17.2, BHMT, MAT1A, ZNF212, GPT2, C3orf22, CUX2, SRCAP, CRY2, NRARP, SPTBN2, STPG3, ADCY7, AVIL, ADGRG1, CYP4A11, RAB11FIP4, ATG2A, SIK3, BSN, MYORG, RNF225, RP11-347C12.1,
ESRP2, ARRDC1, ESPNL, CYP4F12, CLDN14, ACTL10, AASS, GNE, MPHOSPH9, CTD-2521M24.13, CYP4A22, AGPAT3, ABCG8, TMEM25, CDK5R1, SPATA25, PILRB, FKBP15, TTC12, MTHFD1, KRTAP9-9, GIGYF1, ITGA6, SLC25A27, LAMB3,
FBXO31, KLC4, PIK3R4, DHTKD1, MAVS, ADAR, CCDC142, AC069513.1, FTOP1, RP11-45M22.4, SLC38A10, KRTAP9-4, SH3PXD2A, KLK9, RP11-476C8.2, TMCO6, GS1-124K5.2, HOGA1, XDH, TRIM25, SMTNL1, ZNF142, TMEM143, ALDH1L1, CDKN1B
